# leukodystrophy, hypomyelinating, 26, with chondrodysplasia

Organism: Homo sapiens
Source: GenCC gene-disease validity submissions

Genes (1):
- SLC35B2 (solute carrier family 35 member B2): limited (autosomal recessive, Ambry Genetics); limited (autosomal recessive, Labcorp Genetics (formerly Invitae)) PMID:35325049; moderate (autosomal recessive, PanelApp Australia) PMID:35325049; limited (autosomal recessive, G2P) PMID:35325049

Identifier: MONDO:0859518
